Organism: Danio rerio
Source: Alliance of Genome Resources disease annotations
Evidence codes: IEA electronic annotation

Associated genes (1):
- nup107 (nucleoporin 107): implicated via orthology, IEA based on NUP107 (Hsa)

Disease: nephrotic syndrome type 11
A familial nephrotic syndrome characterized by onset in the first decade of life of steroid resistant progressive renal disease that has material basis in homozygous or compound heterozygous mutation in the NUP107 gene on chromosome 12q15.
Identifier: DOID:0080385
Synonyms: NPHS11
Parent terms: is a autosomal recessive disease; is a familial nephrotic syndrome
